# ABplapppaap

Organism: Caenorhabditis elegans
Source: WormBase anatomy annotations

embryonic cell

Genes expressed here (5):
- egl-18 (Putative transcription factor egl-18): WBPaper00004833
- elt-6 (Transcription factor elt-6): WBPaper00004833
- hcp-3 (Histone H3-like centromeric protein hcp-3): uncertain, WBPaper00005281
- hlh-14 (Helix-loop-helix protein 14): WBPaper00006354
- ten-1 (EGF-like domain-containing protein;Teneurin-1;Tox-GHH domain-containing protein): WBPaper00025239

Identifier: WBbt:0006671
Parent terms: is a apoptotic cell; is a embryonic cell
